Organism: Homo sapiens
Source: Alliance of Genome Resources disease annotations
Evidence codes: IAGP association of genotype and phenotype; IEA electronic annotation

Associated genes (2):
- PRPS1 (phosphoribosyl pyrophosphate synthetase 1): implicated, IAGP PMID:25785835; IAGP | implicated via orthology, IEA based on Prps1 (Mmu), prps1a (Dre), prps1b (Dre)
- PRPS1L1 (phosphoribosyl pyrophosphate synthetase 1 like 1): implicated via orthology, IEA based on prps1a (Dre)

Disease: X-linked deafness 1
An X-linked nonsyndromic deafness characterized by congenital profound sensorineural hearing loss in males and mild to moderate high-frequency hearing loss in heterozygous females that has material basis in mutation in the PRPS1 gene on chromosome Xq22.3.
Identifier: DOID:0111739
Synonyms: DFN2; DFNX1; hearing loss, X-linked 1; X-linked deafness 2, sensorineural congenital
Parent terms: is a X-linked nonsyndromic deafness
